# determination of left/right asymmetry in lateral mesoderm

Organism: Homo sapiens
Source: Gene Ontology annotations
Aspect: biological process
Evidence codes: IEA electronic annotation; IMP mutant phenotype; ISS sequence or structural similarity; NAS non-traceable author statement

The establishment of the lateral mesoderm with respect to the left and right halves.

Genes annotated directly (9):
- FOXH1 (forkhead box H1): involved in, NAS PMID:17507406
- NOMO3 (NODAL modulator 3): involved in, ISS
- CITED2 (Cbp/p300 interacting transactivator with ED-rich tail 2): involved in, ISS; IEA
- SMO (smoothened, frizzled class receptor): involved in, ISS; IEA
- DAND5 (DAN domain BMP antagonist family member 5): involved in, NAS PMID:17507406; ISS; IEA
- SMAD2 (SMAD family member 2): involved in, IMP PMID:17239842
- SHH (sonic hedgehog signaling molecule): involved in, NAS PMID:17507406; ISS; IEA
- NODAL (nodal growth differentiation factor): involved in, ISS; IEA
- NCLN (nicalin): involved in, ISS

Identifier: GO:0003140
Parent terms: is a determination of left/right symmetry; part of lateral mesoderm development
